Organism: Homo sapiens
Source: Harmonizome dataset GTEx Tissue-Specific Aging Signatures
Set type: tissue sample
Association: gene-tissue sample associations by differential expression of gene across tissue samples
Measurement: gene expression by RNA-seq

Increased expression (250):
PEX6, PIGN, PIGL, PIGH, PIGC, PIGB, PLEKHG4, PLEKHG6, PLEKHG1, NR1H3, PLEKHG4B, PARP6, PARP8, PATZ1, PIGO, PIGQ, PIGR, PEX7, PEX2, PEX1, PCOLCE, PLCXD3, PIP5KL1, PET117, PCLO,
PDILT, NTRK3, PLVAP, PIGZ, PIGS, NUAK2, NUAK1, PLCH2, NSMF, PHKG2, PLD5, PGAP2, PGAP3, NPRL2, NPRL3, PIBF1, PLEKHB2, NR2C1, NR2C2, NRSN2-AS1, PLCH1, PEX16, PLEKHJ1, PASK, PLCG1,
PLIN5, PFN1P2, PDIA2, PDIA5, PLXDC1, PKP3, PKP4, PDLIM1, PEAR1, NHERF4, PDZD7, PCDH1, PLCXD2, NPIPB14P, PLPP3, PATJ, PAXX, PIP4P1, PLPP6, PIM3, PHF11, PIP5K1B, PELI2, PARD6G-AS1, PKHD1,
NR2F2-AS1, PILRB, PGGHG, PLPP2, PGAP4, PLEKHM1P1, PIK3IP1-DT, PHB1P9, PAXIP1-DT, PKP4-AS1, PEG13, PDGFA-DT, NPIPB12, PEAK3, PJVK, PCNX2, PIERCE2, PGAP6, PCCA, PCMTD2, PIWIL4, PCBP2, PLCB4, PDE1C, PGC,
PGF, PLEKHA7, PLEKHA6, PCAT18, PHKA2, PDZK1IP1, PET100, NUBP2, PIWIL2, PI4KAP1, NR0B2, PDIK1L, PCSK1N, NPIPB6, NPIPB4, PLEK2, NTPCR, NSUN5P1, PGA5, PGA4, PGA3, NPIPB11, PIPSL, PIGBOS1, PLCXD1,
PCDHGB2, PHF1, PHF7, PHF8, PCDHGA3, PLEKHN1, PKIB, PCDH12, PIGHP1, PARGP1, PCBP4, PHLPP1, PLA1A, PLLP, PEBP1, PEBP4, PAXBP1, NPPA, PCED1A, NSUN6, NSUN7, NSUN3, PLAT, PIK3IP1, PHKB,
PLBD1, PCYOX1L, PKHD1L1, NRARP, PCYT2, PDHX, PCED1B-AS1, PHGR1, PHYH, PDXK, PITPNC1, PCBP1-AS1, PGLS, PCSK4, PCSK6, PLA2G6, PDSS1, PATL2, NPM2, PHACTR3, PBLD, PFN4, PDHA1, PIDD1, PDE7A,
NT5DC1, PLD1, NTN5, NR6A1, NR5A2, PEX11G, NT5C1B, PDP2, PDPR, PDPN, PAXIP1-AS2, PHACTR4, PHC2, PCDH9, PHPT1, PGBD2, PGBD5, PGBD4, PBX4, NPM1P26, NPM1P25, PDIA3P1, PLA2G10, PLA2G15, NPW,
PFKFB2, PLCE1, PARD6B, NT5C, NPIPA5, PLAG1, PER1, NQO2, NPPA-AS1, A1BG, PFDN5, PCGF2, PCGF3, PCGF1, PDZK1, PHYKPL, PGAM1P8, NPIPA2, PCBD2, PLS1, PHYHD1, PAQR8, NRBP2, PLGLB1, PICK1,
PDCL3P4, PDGFRA, PDGFRB, NRN1L, PDCD1, PDCD4, PLA2G4F, PLA2G4B, PAQR7, NR2E3, PIK3C2G, PLA2G1B, NSG1, PIAS3, PIAS2, PARP15, PLEKHH1, PLEKHH2, PDGFD, PDGFB, PDGFA, PIK3R3, PIN4, PLXND1, PINK1-AS

Decreased expression (250):
KLF10 LRTOMT LSM2 LSM1 KPNB1 KRT24 LINC01160 SLIRP SNRPA1 LIX1L KRCC1 LRRC59 LRRC58 LRCH1 SLMAP SNRPEP4 SMARCAL1 KLF11 LRRFIP1P1 LRFN5 LURAP1 KNDC1 LRRC37A16P SLFN11 SMARCAD1
SLC6A9 SNRPGP2 LDOC1 LRRTM2 KITLG KTN1 SLC30A6 LRRC69 SLC43A1 SLC43A3 SLC37A2 KLHDC8B LPGAT1 SNORA73B LINC01315 LINC01311 SMC4 SLFN5 LINC00472 SNX10 LEMD3 SLC35B4 LONRF3 SLC30A4 SLC30A5
SLC39A6 SLC39A1 SLC39A8 SLC2A13 SNPH SNRNP27 SNRPGP10 SMC1A LGI2 LONRF1 LONRF2 LOXL3 KLF16 LINC01694 LTB4R2 SNHG33 LINC01018 SLC2A4 SLC2A6 SLC2A8 KLHDC7B KLB KIF5B KIF5A LINC00665
LSM11 LSM10 KRABD1 KIFBP SLC49A4 LINC01783 LINC02175 LINC01881 LINC01770 LINC02693 SMC2-DT LINC02908 LINC01719 LIX1L-AS1 SNORC SLF1 KNL1 LINS1 LSM12 SNUPN LRWD1 LTBP1 LINC00857 KLHL36 LRFN1
LRFN3 ZZZ3 LIPE LSM14A SNRPE SNRPG SNRPF SNRPA LINC01127 LRP1B LRP11 KIFAP3 LTV1 SMC2 SMC3 SMG1P6 KTI12 LRR1 SLC9A6 SNIP1 LINC00654 SMARCA5 SMARCA1 LRP12 SNRPB
KLHL5 KRI1 SLC35C1 LMOD3 LTA4H SMG1P5 SNW1 LRRK2 LRRK1 LRP8 LRP6 LRP3 SNRNP200 KNTC1 KIF3B KIF3C SLC29A1 SNHG6 KRT222 LINC00504 KLHL41 LHFPL2 SLC4A1AP KLHL42 KRAS
SLC52A2 SLC52A1 SLC47A1 LINC00294 LINC01128 SLC4A3 LLPH SNRPD3 KLHL18 KLHL15 KLHL11 KLHL10 LINC01547 SLC7A1 SLC7A6 KRR1 LNPEP LPCAT1 LPCAT2 LRRC20 SNRPD1 LDLRAD3 LGALS12 SMIM12 SMIM13
LRRC3 KIFC1 KLC2 SLC38A1 SMARCC1 SMARCC2 LSM5 LINC00937 LRAT LSAMP LRRC25 SLC36A4 KLHL8 LOXL1 SLC8A1 SLCO5A1 SNRNP40 SLC5A3 LST1 SLITRK3 SLITRK5 SLITRK4 SLC7A7 LRRFIP2 LRRFIP1
LINC01515 SLC27A6 SLC8A2 LONP2 LRRC34 LINC00869 LPP KLHL22 KLHL23 KLHL20 KLHL25 SLC35E4 LINC01119 SLC38A10 KRABD3 SMG8 SMG6 SMIM10L1 KMO LINC00899 LMNB2 LOXL1-AS1 KRT7 KRT1 KRT2
LMNA LLGL1 LRRC47 LRRC42 LRRC43 LRRC40 LRRC41 LEO1 LMNB1 LINC01176 LIPE-AS1 KIF4A SNRPB2 LIG3 LMF2 KPNA1 KPNA2 KPNA3 KPNA4 KPNA5 KPNA6 SMARCE1 KRT10 KRT14 SMAD5

Set: GTEx Stomach 20-29 vs 30-39
aging signature described by "GTEx [Tissue] [Background Age] vs [Sample Age]" (Genotype Tissue Expression)
